Organism: Mus musculus
Source: miEAA, miRPathDB GO Cellular component mature

microRNAs (2):
mmu-miR-3093-3p, mmu-miR-3964

microRNA set: vesicle membrane
